# increased DNA recombination downstream of mitotic DNA replication fork barriers

Organism: Schizosaccharomyces pombe
Source: PomBase single-locus phenotype annotations

A cellular process phenotype in which the frequency of DNA recombination downstream of replication fork barriers is increased.

Genes whose perturbation gives this phenotype (3):
- fbh1 (DNA helicase I, ubiquitin ligase F-box adaptor Fbh1): fbh1delta (deletion, reporter gene assay) PMID:30667359
- rqh1 (RecQ type DNA helicase Rqh1): rqh1delta (deletion, reporter gene assay) PMID:30667359
- srs2 (UvrD subfamily ATP-dependent DNA helicase): srs2delta (deletion, reporter gene assay) PMID:30667359

Identifier: FYPO:0007006
Synonyms: increased DNA recombination downstream of mitotic DNA replication fork barriers during vegetative growth; increased recombination downstream of mitotic DNA replication fork barriers; increased template switching recombination downstream of mitotic DNA replication fork barriers
Parent terms: is a abnormal DNA recombination during vegetative growth
